# resistance to chemicals: increased (quinidine)

Organism: Saccharomyces cerevisiae S288C
Source: Saccharomyces Genome Database phenotype annotations

Genes whose perturbation gives this phenotype (2):
- DTR1 (Dtr1p): misexpression, classical genetics PMID:12455697
- AQR1 (Aqr1p): overexpression, classical genetics PMID:11922628

Parent terms: is a resistance to chemicals: increased
